microRNA set: branched-chain amino acid transport (GO:0015803)
Species: Homo sapiens
Database: miEAA, GO Annotations indirect mature

microRNAs (66):
hsa-miR-106a-5p hsa-miR-106b-5p hsa-miR-1226-5p hsa-miR-1252-5p hsa-miR-1262 hsa-miR-1264 hsa-miR-1286 hsa-miR-150-5p hsa-miR-17-5p hsa-miR-203b-5p hsa-miR-20a-5p hsa-miR-20b-5p hsa-miR-2116-3p hsa-miR-26b-5p hsa-miR-27a-3p hsa-miR-27b-3p hsa-miR-3126-5p hsa-miR-3164 hsa-miR-3202 hsa-miR-328-3p hsa-miR-4476 hsa-miR-4510 hsa-miR-4539 hsa-miR-4701-3p hsa-miR-4713-5p
hsa-miR-4722-5p hsa-miR-4762-3p hsa-miR-4774-5p hsa-miR-513a-5p hsa-miR-519a-3p hsa-miR-519b-3p hsa-miR-519c-3p hsa-miR-519d-3p hsa-miR-520g-3p hsa-miR-520h hsa-miR-526b-3p hsa-miR-526b-5p hsa-miR-532-3p hsa-miR-548b-3p hsa-miR-548l hsa-miR-548n hsa-miR-5681b hsa-miR-5683 hsa-miR-6127 hsa-miR-6129 hsa-miR-6130 hsa-miR-6133 hsa-miR-629-3p hsa-miR-6499-3p hsa-miR-651-3p
hsa-miR-6718-5p hsa-miR-6734-5p hsa-miR-6736-5p hsa-miR-6741-5p hsa-miR-6760-5p hsa-miR-6820-3p hsa-miR-6834-5p hsa-miR-6867-3p hsa-miR-6875-5p hsa-miR-6876-5p hsa-miR-7-5p hsa-miR-7515 hsa-miR-8485 hsa-miR-873-5p hsa-miR-92a-3p hsa-miR-93-5p
